Gene list: Vitamin D in inflammatory diseases
Species: Homo sapiens
Database: Harmonizome dataset WikiPathways Pathways 2024
Link: https://www.wikipathways.org/pathways/WP4482.html
Set type: pathway
Association: protein-pathway associations from curated pathways
Measurement: association by literature curation

Genes (22):
CHUK, DUSP1, IKBKB, IKBKG, IL6, MAP2K3, MAP2K6, MAP3K1, MAPK14, MED14, NFATC1, NFKB1, NFKBIA, NR3C1, PPP3CA, PPP3R1, RELA, RXRA, SMAD3, SMAD4, TNF, VDR
